Gene list: extraembryonic tissue
Species: Homo sapiens
Database: Harmonizome dataset TISSUES Text-mining Tissue Protein Expression Evidence Scores
Description: The structure outside the embryonic body; e.g., those membranes involved with the embryos protection and nutrition which are discarded at birth without being incorporated in its body. (BRENDA Tissue and Enzyme Source Ontology, BTO_0003360)
Set type: tissue
Association: protein-tissue associations from automated text-mining of biomedical literature
Measurement: association by text-mining

Genes (336):
GATA6 AFP DAB2 OTX2 GATA4 MNX1 BMP4 EOMES PHLDA2 IHH SOX17 RFTN2 SLC39A4 NANOG EED ESX1 SFMBT2 ERICH1 HESX1 CAMSAP2 TSSC4 DKK1 BPTF CUBN HNF1B
ECEL1 DNMT3L SLC39A5 AMOT ZFP42 LEFTY2 ESRRB EVL ASCL2 CDX2 OCM2 SMAD2 OCM FUT4 SNX2 SKIC2 EMB CUL4B ZDBF2 MOSPD2 FOXA2 ZNF18 IGF2 TTR OTX1
TGFB1 VPS52 FN1 ACSS3 KLF16 WNT3A FBLN7 LAMA1 HAND1 ACVR1B PAXIP1 TINAGL1 PELO HNF4A RPS6KA6 LRP2 STRA6 PLS1 FGF4 HES4 UTF1 APCDD1 LEFTY1 DLX4 HOXB6
HLA-G PPP1R9A ZNF503 WTAP ACVR1C MIXL1 SMAD4 ONECUT1 KCNQ1 PITX2 HAND2 OTOP1 TFEB FOXH1 TEAD3 PCSK6 CBX1 CITED1 TAL1 DMBT1 CCS DUSP9 AMOTL2 SFRP5 CYTH1
CHST15 SMAD5 SLC40A1 NOG SIX3 CNBP PRPS1L1 LHX1 ZSCAN4 MESD DNMT3B DSP ABCB7 CDKN1C FOXF1 DYNC1I2 INPP5B IGF2R FOXM1 PINX1 TGIF1 AMOTL1 SPNS2 ZNF24 MTTP
FUBP1 EZH2 H3-7 RYBP CHRD H3-3A H3-3B ERN1 CFC1 WNT3 TGIF2 ZFP36L2 TLL1 MAP2K2 ARF4 ARFRP1 SNX1 POU5F1 HNF1A FOXP2 NR1D2 CER1 PRDM1 EGOT KDM1A
SHH RNF2 NPAT DNMT3A HOXB7 PCSK5 HACL2 SLC39A2 FURIN SOX2 GNAI2 QRSL1 MAFF HSD11B2 BCOR NID1 KLF4 EXT1 ZMIZ1 AKTIP DSPP FAM3B TRIM28 CTHRC1 TBX3
BRD2 FERMT2 SH3GL1 KLF5 FOXD3 HOXD12 SLC38A5 TF ZFR KDM5C FERMT1 TFEC CRIPTO TFAP2A MAFG CMKLR2 BMP2 USP7 GLB1 ENPP2 MYH9 CTSZ UBR1 CUL4A PRND
CBX3 CDH1 GPI IRX6 FGF8 DHDH DKC1 SLC39A8 RUNX1 HES2 ATP1A4 PAK4 HOXB9 SLC27A4 EEF1A1P6 TJP3 PIAS2 CTNNA2 FZD5 TBX6 PLG FOXA3 RBP4 ALX4 EMILIN1
FZD8 CD46 QKI ALPG GCM1 PRPS1 ALPL ALPP MYH10 DNMT1 GPX3 SMAD9 HES3 ADNP RBP1 IRX3 STIP1 FOS SLC34A2 CLDN6 HLA-B FOSL1 OCRL LDB1 KMT2B
SLC67A1 ELSPBP1 SLC14A2 PAX6 MED1 PTPRB SIX6 SEBOX BMP8B FGF17 GDF11 JUP ELF5 MEF2C CBX5 PGK1 EEF1A1 CITED2 HES6 MDK DDAH2 HOXA13 HLA-A ATP1A1 DVL2
YY1 KNL1 PIK3C3 MEOX2 ERF NFYA PAX1 TPBG GATA5 HOXA11 APOA1 ARHGAP18 PAX2 SPAST NR5A2 WNT5A DLK1 PLAU EPAS1 STARD13 PRSS8 FZD4 VANGL2 ACSS2 SET
EFNA2 WNT6 RPL13A AFDN FOXJ1 TTPA ALDH1A2 CDH4 CYP7A1 GBX2 ISL1 COL4A1 ACVR1 HOXA5 WNT7B TFG FLCN NEUROD1 LGALS7 SLC27A1 VDAC1 PTF1A NMS FGF5 PDX1
SOX1 HNRNPK KRT19 TJP1 PLAUR SOX3 PAX4 PLAT SALL4 KRT18 EN2
